Organism: Homo sapiens
Source: GenCC gene-disease validity submissions

Genes (1):
- PSENEN (presenilin enhancer, gamma-secretase subunit): strong (autosomal dominant, Ambry Genetics); strong (autosomal dominant, Genomics England PanelApp); strong (autosomal dominant, Labcorp Genetics (formerly Invitae)) PMID:27900998 PMID:28287404; strong (autosomal dominant, PanelApp Australia) PMID:20929727 PMID:21412258

Disease: acne inversa, familial, 2
Identifier: MONDO:0013397
